# HIST1H1D human tf ARCHS4 coexpression

Organism: Homo sapiens
Source: Enrichr library ARCHS4 TFs Coexp
Set type: genes whose expression correlates most with the named gene across public RNA-seq samples
Resource: http://amp.pharm.mssm.edu/archs4

Genes (299):
H2AC19 H3C12 TFRC CPOX RMDN1 H4C2 KIF11 IGHV3-43 LSM4 SPTA1 TMEM102 H3C2 SNRPA DNM1P47 TRIM71 PDS5A CORO7-PAM16 LIG1 MKI67 EIF4B SETX PI4K2B MCM5 H1-4 SMC4
TRBV11-3 H2BC7 U91328.2 CLEC17A PLCG2 H3C1 TMPO SRSF1 RFWD3 PIK3R6 H4C4 BRCA2 G3BP1 CD70 AC002310.17 KIFC1 GOLGA2 H4C6 HNRNPL POLD1 LNPEP DOCK2 RIF1 HLA-DRB1 AC005943.2
H3C14 H2BC27P USP9X HEATR1 RELL1 AC010970.2 POLQ WDHD1 WAPL FCER2 RP11-887P2.3 H4C5 ALDH18A1 TNFRSF8 UBASH3B MTRNR2L6 H2BC20P WDR74 CR2 SACK1A UBR5 IGKV1D-39 NPM3 PPEF2 H2BC12
URB2 RLIM TM7SF3 MCM2 KLF1 FANCI ANAPC1 H2BC17 NKTR GPR15 EEF1A1P5 H1-2 H2BP2 RP11-330H6.5 SEMA7A DHFRP1 ORC1 ABCB10 BUB1 H2BC15 ERH RP11-140L24.4 RIMBP3C XRCC5 H2BC8
PPP4R2 HLA-H H2AC21 H2BC3 HMGB2 VCP FEN1 PRMT1 H2AC25 H2AC20 H2AC6 RP11-777B9.5 AGPAT5 H3C3 TNFSF9 CCNF H4C8 EIF1P3 BTLA H2AC15 DHX9 H3C8 ANXA6 CCDC134 EIF2S3B
MCM4 H3C13 SP3 SLC25A15 CDCA4 H3C6 KIF22 RANBP2 WDR76 H3C11 RP11-294C11.2 F8A2 SLBP MIS18BP1 MEF2B IGHV4-61 KMT5AP1 BMP2K PDF H2BC21 HMMR H2BC4 SPAG5 PHB2 ASPM
ASCC3 NUP153 TUBGCP5 PCNA USP24 CAT KNTC1 TRA2B H2BC6 CEP192 SF3B3 CTD-3222D19.2 NUP205 SND1 NCAPG CDCA2 MSH6 NRSN1 RANBP1 TPP2 EBI3 RBM12 RMI2 GLRX5 GNA15
H3C10 GCSAM C1QBP KDM1A H2AC8 HLA-DQB1 EIF4HP1 TNFRSF13B H2BC18 HASPIN ITGA4 DNAJC9 RPL12 ZNF460 H2AC16 EMID1 DMXL1 HCG4P5 IGKV1D-12 H2BC13 H2BC12L C20orf204 MTRNR2L12 H2BC26 RP11-520B13.8
H2BC10 LIN28A RP11-514O12.4 TOPBP1 PPIA CD48 CDC42P6 UBE2MP1 H4C1 RNF169 MTRNR2L7 AC073850.6 HNRNPLP1 H4C9 CDK6 RPS17 ST13P19 TMC5 CHD8 H2BC11 MTA2 KIF15 BIRC6 STK26 ZBTB24
IPO5 TCF20 RBM15 CCNA2 H2AC11 H2AC7 GNL3L PRKDC HNRNPU H2BC5 NSD1 AK4P1 AC009065.1 RP11-673C5.1 WNT10A H2AC4 RP1-34B20.21 H4C16 PLK4 CNOT1 H4C14 PGAM5 RP11-490H24.5 NUFIP2 H2AC13
H2AC14 H2BC9 CDC27 RRM2 SPC24 UGGT1 LRBA FCRLA CD74 ATP11B AC136616.2 PPAN NFE2 H3C7 SNRPB H4C13 LY75-CD302 H4C11 AC111155.1 LMNB1 H2AC12 ARHGAP19 BLNK HNRNPAB CD79A
XXBAC-BPG246D15.9 H2AC18 H3P4 ANGPTL6 NCAPH PDCD11 MTRNR2L8 H2AX SPN ZNF354B H3C15 H2BC14 MACROH2A1 NCAPD2 PLLP MCM3 CDC25A POLA1 H2AC17 MTRNR2L1 H3C4 CTD-2116N17.1 ALYREF INCENP
